FABP3 (Homo sapiens): relations recorded in curated interaction databases

FABP3 interacts with AK2 (BioGRID) [PMID 31536960]; ALDH4A1 (BioGRID) [PMID 31536960]; ANXA1 (BioGRID) [PMID 31536960]; CARS2 (BioGRID) [PMID 31536960]; DSTN (BioGRID) [PMID 31536960]; FKBP1A (BioGRID) [PMID 26344197]; FXYD7 (BioGRID) [PMID 12093728]; GSTK1 (BioGRID) [PMID 31536960]; HINT1 (BioGRID) [PMID 26344197]; HMGCL (BioGRID) [PMID 31536960]; IDH2 (BioGRID) [PMID 31536960]; INHBA (BioGRID) [PMID 31536960]; ITGA1 (IntAct) [PMID 20802519]; ITGA2 (IntAct) [PMID 20802519]; ITGA5 (IntAct) [PMID 20802519]; ITGB1 (IntAct) [PMID 20802519]; ITGB4 (IntAct) [PMID 20802519]; LYPLAL1 (BioGRID) [PMID 31536960]; MLC1 (IntAct) [PMID 22328087]; MSRB2 (BioGRID) [PMID 31536960]; NME5 (BioGRID) [PMID 33961781]; NR4A1 (IntAct) [PMID 20195357]; NTRK1 (BioGRID) [PMID 25921289]; NUP62 (IntAct/BioGRID) [PMID 21516116, 25416956, 32296183]; PKM (BioGRID) [PMID 31536960].
FABP3 interacts with PLK1 (IntAct/BioGRID) [PMID 19596235]; PPP1CA (IntAct) [PMID 25593058]; PTRHD1 (BioGRID) [PMID 31536960]; SH3BGRL (BioGRID) [PMID 31536960]; SHTN1 (IntAct/BioGRID) [PMID 25416956, 32296183]; SNCA (BioGRID) [PMID 31686426]; SOD1 (BioGRID) [PMID 26344197]; TAGLN (BioGRID) [PMID 26344197]; TAGLN2 (BioGRID) [PMID 26344197]; TIE1 (IntAct) [PMID 31585087]; TKT (BioGRID) [PMID 31536960]; TNNI3K (IntAct/BioGRID/HPRD) [PMID 12721663]; TRIAP1 (BioGRID) [PMID 31536960]; TRIM67 (BioGRID) [PMID 36215168]; TST (BioGRID) [PMID 31536960]; VPS28 (IntAct/HPRD) [PMID 16169070].